Cell type: Geniculate ganglion cell, Periosteum
Species: Mus musculus
Database: CellMarker 2.0
Papers: Single-cell transcriptomic landscapes of the otic neuronal lineage at multiple early embryonic ages. Cell reports 2022 (PMID 35320729)
Tissue: Periosteum
Condition: normal

Marker genes (2):
- Phox2a (paired-like homeobox 2a): experiment (PMID 35320729)
- Tlx2 (T cell leukemia, homeobox 2): experiment (PMID 35320729)
